Organism: Sulfolobus acidocaldarius DSM 639
Source: iModulonDB, dataset modulome
Method: independent component analysis of an RNA expression compendium
Expression variance explained: 2.83%

Member genes:
- arlJ (SACI_RS05585): integral trans-membrane protein ArlJ [Cell motility]
- arlI (SACI_RS05590): ATPase (cytoplasmic) ArlI (type II/IV secretion system ATPase subunit) [Cell motility]
- arlH (SACI_RS05595): ATPase-associated cytoplasmic protein ArlH [Cell motility]
- arlF (SACI_RS05600): peripheral membrane protein ArlF (paralogous to ArlG, homologous to ArlB but lacking insertion motif) [Cell motility]
- arlG (SACI_RS05605): peripheral membrane protein ArlG (paralogous to ArlF, homologous to ArlB but lacking insertion motif) [Cell motility]
- arlX (SACI_RS05610): peripheral membrane protein ArlX
- arlB (SACI_RS05615): filament-forming archaellin ArlB (type IV pilin structural subunit) [Cell motility]
- Saci_1179 (SACI_RS05620): hypothetical protein

iModulon: ArnRAB iModulon
Regulator: ArnR and ArnR1 and ArnA and ArnB
Function: Archaellum formation operon
Category: Other Functional
Overlap with the known regulon: precision 88%, recall 88%
